regulation of Ras protein signal transduction (GO:0046578)
Saccharomyces cerevisiae, YeastEnrichr library GO Biological Process 2018

Set type: genes annotated to a Gene Ontology biological process

Genes (11):
YLR179C BCY1 BFA1 TFS1 IRA2 MRPL35 AVO1 GPB2 GPB1 IRA1 PXL1
